Organism: Canis lupus familiaris
Source: Gene Ontology annotations
Aspect: molecular function
Evidence codes: IBA biological aspect of ancestor; IEA electronic annotation

Genes annotated directly (2):
- RARA (retinoic acid receptor alpha): enables, IEA
- RXRB (retinoid X receptor beta): enables, IBA

GO term: retinoic acid-responsive element binding
Binding to a retinoic acid-responsive element, a variable direct repeat of the sequence PuGGTCA spaced by five nucleotides (DR5) found in the promoters of retinoic acid-responsive genes, to which retinoic acid receptors bind.
Identifier: GO:0044323
Synonyms: RARE binding
Parent terms: is a RNA polymerase II cis-regulatory region sequence-specific DNA binding
